Organism: Homo sapiens
Source: KEA3, GTEx.coexp library
Content: genes co-expressed with the kinase across GTEx samples

Co-expressed genes (300):
MASTL DARS2 MCM3 TTF2 TCL1A GCSAM CD70 CHEK1 UBL7-DT P2RY10 KIF18A EAF2 KIF14 CSTF3-DT MIS18BP1 SPC25 MCM6 NEIL3 NFKBIE H2AZ1 TPX2 CENPF HELLS CDT1 KIF11
TNFSF11 FAM111B HASPIN MND1 MIR3142HG BCL2L12 TEDC2 PCNA ORC6 TFDP1 BTLA SMC2 CCNB2 TNFSF9 STAP1 SLX4IP FBXO5 TK1 TNFRSF8 MCM4 CKAP2 BIRC5 CLECL1 ZNF724 PIMREG
DTL CCNB1 DTYMK PI4K2B FCRLA MIR5195 RPA3 SNORD17 GTSE1 GAPDH DEPDC1B RRM2 CHEK2 MAD2L1 CENPW KNTC1 LTA GPR15 CDC20 VRK1 DEPDC1 ECT2 PLCG2 CD48 DSCC1
MCM2 HLA-DQA1 MELK HAUS8 UBE2C POU2AF1 KIF15 SNRPD1 CDC6 PAICS SAAL1 ALYREF SNORA62 PPIH TOPBP1 NDC80 TMSB4X XRCC2 CENPM SASS6 TLR10 HAUS1 CLEC17A INCENP FANCI
TICRR BRCA2 NUSAP1 CIP2A RACGAP1 MIR3681HG EML2-AS1 TUBB CKS1B NUP205 ASF1B RRM1 IKZF2 NUF2 FIRRM HMGB2 EXO1 POLE2 PMAIP1 CDCA8 MCM5 FANCD2 CENPH TNFRSF13B C5orf34
EED CENPI LINC01694 LMNB1 RMI2 KIF20A WNT10A RBL1 KIF4A SNRPF IKZF3 SLAMF1 TEC CENPL HJURP BUB1B CENPA IL9R TROAP IRF5 RUMY2 H2AX SGO1 SPC24 MIR155HG
RAD54L PGAM1 DNA2 TTK PPAT IL21R CCNF ZNF367 TLR7 ZNF695 MYBL2 GINS2 TCF19 CD80 WDR76 PGK1 PIF1 RFC4 MMS22L E2F1 LY75 ATAD5 MTFR2 ITGA4 RAN
NCAPG BAX RHEBL1 CENPE PLK1 RAD54B RUMY4 CLEC2D FOXM1 GINS1 HMMR WDFY4 POP1 EZH2 LGALS14 PRIM1 TIMELESS SCARNA9 ASPM BORA UBE2T CDCA5 TIPIN LPXN CCNA2
EME1 TOP2A BUB3 ENO1 POLA2 ORC1 CLSPN NRAS PCLAF LMNB2 ZNF492 BLNK DDIAS CKAP2L PIK3CD-AS2 BRCA1 TONSL SNHG3 SKA1 IRF4 XXYLT1-AS2 TNFRSF17 SNORA73B OAS2 LINC01572
PRC1 EBI3 LINC02909 KIFC1 PLK4 LINC01215 APOBEC3C FEN1 POLQ TYMS APOBEC3B LINC00996 CDCA7 RFC3 RAD18 RFC5 IRAG2 HPDL C4orf46 ARHGAP11A ESCO2 RHNO1 NCAPH SPN CKS2
POLD1 KIF23 SMC4 KIF18B RAD51AP1 MCM10 RUMY1 FANCB SHCBP1 TNF KIF20B FCRLB BFSP2 FCER2 PAX5 CEP55 NDC1 ERCC6L SLAMF7 CDK1 AURKA MCOLN2 APOBEC3H WDHD1 FDXACB1
NCAPD2 NCAPG2 ZGRF1 STAT1 CENPK RAD51 MKI67 PRR11 E2F7 RPL22L1 ZNF878 DLGAP5 PNOC TMPO SKA3 LINC01307 BRIP1 NUP37 BUB1 ALG10 TRAIP STIL ZWINT GINS4 RNASEH2A

Kinase: AURKB (aurora kinase B)
